Organism: Homo sapiens
Source: miEAA, NPInter mature

microRNAs (6):
- hsa-miR-508-3p
- hsa-miR-146b-3p
- hsa-miR-199a-3p
- hsa-miR-199b-3p
- hsa-miR-335-3p
- hsa-miR-452-3p

microRNA set: KCNC3
